# PGK2

Organism: Homo sapiens
Source: Harmonizome dataset Pathway Commons Protein-Protein Interactions
Set type: interacting protein
Association: protein-protein associations from low-throughput or high-throughput protein-protein interaction data
Measurement: association by data aggregation

phosphoglycerate kinase 2. This gene is intronless, arose via retrotransposition of the phosphoglycerate kinase 1 gene, and is expressed specifically in the testis. Initially assumed to be a pseudogene, the encoded protein is actually a functional phosphoglycerate kinase that catalyzes the reversible conversion of 1,3-bisphosphoglycerate to 3-phosphoglycerate, during the Embden-Meyerhof-Parnas pathway of glycolysis, in the later stages of spermatogenesis.[provided by RefSeq, May 2010] (NCBI Entrez Gene Database, 5232)

Genes (2):
- SUMO2 (small ubiquitin like modifier 2)
- UBC (ubiquitin C)

Link: http://www.ncbi.nlm.nih.gov/gene/5232
